# congenital myasthenic syndrome 14

Organism: Xenopus laevis
Source: Alliance of Genome Resources disease annotations
Evidence codes: IEA electronic annotation

A congenital myasthenic syndrome characterized by autosomal recessive inheritance of slowly progressive development of limb-girdle muscle weakness with onset in early childhood that has material basis in homozygous mutation in the ALG2 gene on chromosome 9q22.

Associated genes (1):
- alg2.L (ALG2, alpha-1,3/1,6-mannosyltransferase L homeolog): implicated via orthology, IEA based on ALG2 (Hsa)

Identifier: DOID:0110669
Synonyms: CMS14; CMSTA3; congenital myasthenic syndrome 14, with tubular aggregates; congenital myasthenic syndrome with tubular aggregates 3
Parent terms: is a autosomal recessive disease; is a congenital myasthenic syndrome
